GPATCH3 (Homo sapiens): relations recorded in curated interaction databases

GPATCH3 interacts with DHX15 (BioGRID) [PMID 33961781]; HNF4A (BIND) [PMID 14988562]; HSPA5 (IntAct/BioGRID) [PMID 30021884]; PAXBP1 (BioGRID) [PMID 33961781].